Gene list: MP_ABNORMAL_HAIR_CYCLE_CATAGEN_PHASE
Species: Mus musculus
Database: MSigDB 2026.2.Mm, Mammalian Phenotype Ontology
Description: anomaly in the phase of the hair growth cycle during which cell proliferation ceases, the hair follicle shortens, and an anchored hair is produced
Exact source: MP:0008859

Members (8):
Ctsl Dsg4 Esr2 Gk5 Gsdma3 Maged1 Pfkl Trpv1
